# negative regulation of protein autophosphorylation (GO:0031953)

Organism: Rattus norvegicus
Source: miEAA, GO Annotations indirect mature

microRNAs (4):
rno-miR-200a-5p, rno-miR-200b-5p, rno-miR-200c-5p, rno-miR-208a-3p
